GO term: iron incorporation into metallo-sulfur cluster
Species: Candida albicans SC5314
Database: Gene Ontology annotations
Description: The incorporation of iron into a metallo-sulfur cluster.
Identifier: GO:0018283
Synonyms: iron incorporation into metallo-sulphur cluster
Parent terms: is a iron-sulfur cluster assembly; is a metal incorporation into metallo-sulfur cluster
Aspect: biological process
Evidence codes: IEA electronic annotation

Genes annotated directly (1):
- YFH1 (ferroxidase): acts upstream of or within, IEA
